programmed cell death variant WBPhenotype:0001172
Caenorhabditis elegans, WormEnrichr library RNAi Phenotypes WormBase 2018

Set type: genes associated with a phenotype

Genes (11):
ced-4, ceh-20, cul-1, dre-1, eif-3.K, lin-39, lin-59, mpst-7, ned-8, skr-1, unc-62
